Organism: Candida albicans SC5314
Source: Gene Ontology annotations
Aspect: biological process
Evidence codes: IBA biological aspect of ancestor; IEA electronic annotation

Genes annotated directly (4):
- CIT1 (citrate (Si)-synthase): involved in, IBA
- DOG1 (2-deoxyglucose-6-phosphatase): involved in, IBA
- CAALFM_C700150WA (ribulose-phosphate 3-epimerase): acts upstream of or within, IEA | involved in, IBA
- PGM2 (phosphoglucomutase): acts upstream of or within, IEA | involved in, IBA

Genes annotated directly: acts upstream of or within, IEA (54):
AGM1, AMS1, BGL2, BGL22, CAALFM_C203910CA, CAALFM_C204340CA, CAALFM_C209970CA, CAALFM_C210020CA, CAALFM_C210160WA, CAALFM_C301570WA, CAALFM_C301820WA, CAALFM_C302140CA, CAALFM_C303410CA, CAALFM_C307490WA, CAALFM_C401220CA, CAALFM_C402620CA, CAALFM_C501230CA, CAALFM_C505360CA, CAALFM_C702450WA, CAALFM_CR06030CA, CDA2, CHT1, CHT2, CHT3, CHT4,
CRH11, CRH12, DCW1, DFG5, ECS1, EXG2, FAV3, FBA1, GCA2, GLK1, GLK4, GPD1, GPD2, GUT1, HEX1, HXK1, HXK2, NAG1, NGS1, PMI1, PPG1, SCW11, SCW4, SGA1, SOL3,
TAL1, UGT51C1, UTR2, XKS1

Further genes annotated to more specific terms (119):
- ARD (Ardp)
- ATC1 (alpha,alpha-trehalase)
- ATG12
- ATG18
- BIG1 (Big1p)
- BMT1 (Bmt1p)
- BMT3 (Bmt3p)
- BMT4 (Bmt4p)
- CAALFM_C100860WA (uncharacterized protein)
- CAALFM_C102320CA (bifunctional fructose-2,6-bisphosphate 2-phosphatase/6-phosphofructo-2-kinase)
- CAALFM_C103330CA (uncharacterized protein)
- CAALFM_C111080WA (6-phosphofructo-2-kinase)
- CAALFM_C114060WA (17-beta-hydroxysteroid dehydrogenase-like protein)
- CAALFM_C302930WA (uncharacterized protein)
- CAALFM_C405350WA (uncharacterized protein)
- CAALFM_C504940WA (uncharacterized protein)
- CAALFM_CR06140WA (uncharacterized protein)
- CAG1 (guanine nucleotide-binding protein subunit alpha)
- CDC19 (pyruvate kinase)
- CGA1
- CPH1 (homeodomain family transcription factor)
- CSU52
- CSU57
- CWH41 (Cwh41p)
- DAK2 (dihydroxyacetone kinase)
- ENG1 (endo-1,3(4)-beta-glucanase)
- ENO1 (phosphopyruvate hydratase)
- FBP1 (fructose 1,6-bisphosphate 1-phosphatase)
- FGR44 (Fgr44p)
- FOX2 (bifunctional hydroxyacyl-CoA dehydrogenase/enoyl-CoA hydratase)
- GAC1 (protein phosphatase regulator)
- GAL1 (galactokinase)
- GAL10 (bifunctional UDP-glucose 4-epimerase/aldose 1-epimerase)
- GAL7 (UDP-glucose:hexose-1-phosphate uridylyltransferase)
- GCA1 (Gca1p)
- GDB1 (bifunctional 4-alpha-glucanotransferase/amylo-alpha-1,6-glucosidase)
- GLC3 (1,4-alpha-glucan branching enzyme)
- GND1 (phosphogluconate dehydrogenase (decarboxylating))
- GPA2 (guanine nucleotide-binding protein subunit alpha)
- GPH1 (glycogen phosphorylase)
- GPM1 (phosphoglycerate mutase)
- GPM2 (Gpm2p)
- GSC1 (1,3-beta-glucan synthase)
- GSL1 (Gsl1p)
- GSL2 (Gsl2p)
- GSY1 (glycogen (starch) synthase)
- HOS1 (histone deacetylase)
- ICL1 (isocitrate lyase 1)
- KRE1 (Kre1p)
- KRE5 (Kre5p)
- KRE6 (beta-glucan synthesis-associated protein)
- KRE62 (Kre62p)
- KRE9 (Kre9p)
- MAL2 (oligo-1,6-glucosidase IMA1)
- MLS1 (malate synthase)
- MNN2 (Mnn2p)
- MNN21 (alpha-1,2-mannosyltransferase MNN2)
- MNN22 (Mnn22p)
- MNN23 (Mnn23p)
- MNN24 (Mnn24p)
- MNN26 (Mnn26p)
- MNN41
- MNN42
- MNN43
- MNN44
- MNN45
- MNN46
- MNN47
- MNS1 (mannosyl-oligosaccharide 1,2-alpha-mannosidase)
- MP65 (putative family 17 glucosidase)
- NTH1 (alpha,alpha-trehalase NTH1)
- PCK1 (phosphoenolpyruvate carboxykinase)
- PFK1 (6-phosphofructokinase subunit alpha)
- PFK2 (6-phosphofructokinase subunit beta)
- PFK26 (Pfk26p)
- PGA4 (1,3-beta-glucanosyltransferase)
- PGA5 (1,3-beta-glucanosyltransferase)
- PGA56 (Pga56p)
- PGI1 (glucose-6-phosphate isomerase)
- PGK1 (phosphoglycerate kinase)
- PHR1 (Phr1p)
- PHR2 (1,3-beta-glucanosyltransferase)
- PHR3 (1,3-beta-glucanosyltransferase)
- PMM1 (phosphomannomutase)
- PMR1 (Ca(2+)/Mn(2+)-transporting P-type ATPase)
- PYC2 (pyruvate carboxylase 2)
- RBK1 (putative ribokinase)
- REP1 (Rep1p)
- RGT1 (Rgt1p)
- RHD1 (Rhd1p)
- RHO1 (Rho family GTPase)
- RHR2 (glycerol-1-phosphatase)
- RKI1 (ribose-5-phosphate isomerase)
- ROT2 (glucan 1,3-alpha-glucosidase ROT2)
- RTG1 (Rtg1p)
- RTG3 (Rtg3p)
- SKN1 (Skn1p)
- SKN2 (Skn2p)
- SMI1 (Smi1p)
- SMI1B (Smi1bp)
- SNF6
- SOU1 (Sou1p)
- SPO72 (Spo72p)
- SPR1 (Spr1p)
- SUC1 (transcription factor)
- TDH3 (glyceraldehyde-3-phosphate dehydrogenase (phosphorylating))
- TPI1 (triose-phosphate isomerase)
- TPK1 (cAMP-dependent protein kinase catalytic subunit TPK1)
- TPK2 (cAMP-dependent protein kinase catalytic subunit)
- TPS1 (alpha,alpha-trehalose-phosphate synthase (UDP-forming) TPS1)
- TPS2 (trehalose-phosphatase)
- TPS3 (trehalose 6-phosphate synthase/phosphatase complex subunit)
- UGP1 (UTP glucose-1-phosphate uridylyltransferase)
- VAN1 (Van1p)
- XOG1 (glucan 1,3-beta-glucosidase)
- XYL2 (L-iditol 2-dehydrogenase)
- ZCF13 (Zcf13p)
- ZCF7 (Zcf7p)
- ZWF1 (glucose-6-phosphate dehydrogenase)

GO term: carbohydrate metabolic process
The chemical reactions and pathways involving carbohydrates, any of a group of organic compounds based of the general formula Cx(H2O)y.
Identifier: GO:0005975
Synonyms: carbohydrate metabolism
Parent terms: is a primary metabolic process
Child terms with annotated genes: polysaccharide metabolic process (66); monosaccharide metabolic process (49); hexitol metabolic process (2); glycerol metabolic process (5); glyoxylate cycle (3); oligosaccharide metabolic process (12); carbohydrate biosynthetic process (59); carbohydrate catabolic process (57); pentitol metabolic process (1)
